male turning defective WBPhenotype:0000227
Caenorhabditis elegans, WormEnrichr library Phenotypes WormBase 2018

Set type: genes associated with a phenotype

Genes (18):
bas-1 basl-1 cat-1 cat-2 cat-4 cod-11 cod-5 itr-1 lin-39 madd-2 nphp-1 nphp-4 rax-3 rax-4 rax-5 rax-6 sax-2 ser-1
